Transcription factor: CEBPG (CCAAT enhancer binding protein gamma)
Species: Homo sapiens
Database: ChEA3 tissue library, circulatory
Content: genes co-expressed with the factor in samples of this tissue

Co-expressed genes (300):
EIF5, IFRD1, HSPA9, TARS1, RRN3, SUPV3L1, TLK2, INO80, ANKLE2, ATF4, COG3, DDX21, RNMT, PALB2, KCMF1, GTF2H1, RABGGTB, BRAP, SHLD2, GTPBP4, MIS12, FERRY3, C3orf38, TAF4B, WDR35,
SLC15A3, ZNF180, DDIT3, RIGI, ZNFX1, PNPT1, SAMD9, ZC3H15, RNF6, TRIB3, PUM3, EXOC1, SIAH1, NOC3L, ISG15, LRPPRC, RP4-641G12.3, OASL, HERC5, IFIT5, ABCB11, TRIT1, WDR75, KBTBD2, THAP12,
EPSTI1, THUMPD2, BTC, CDV3, PANK2, SLC38A1, RIOK3, SNAPC1, XBP1, TAF2, IRAK2, RSAD2, IQCB1, HRH1, MX1, CMPK2, RP11-476C8.2, ZC3H12C, ZNF778, ZNF146, MX2, GGNBP2, RTP4, ERN1, ZFR,
HELZ2, GPATCH1, NVL, SLC7A2, IFI6, UTP25, SLC8A2, TDRD7, ZNF354A, MIA-RAB4B, FAM216A, SPTY2D1, RRH, MC5R, SMTNL1, IFIT1, BAG5, LTA, MTERF3, ZNF112, ZBTB24, IFIT3, USP18, PPP1R15A, CGRRF1,
DDX60L, AHCTF1, ICE1, ATP2B3, LARS1, HERC6, CANX, IRF7, CEBPZ, TCEA1, ZSCAN29, CRNKL1, IFIH1, CCDC47, PRDM10, CTRB2, DDX18, DDX60, TEKT1, SP110, UBA2, ARFGEF2, OR7E115P, RSL24D1, RMC1,
CUL4A, NPBWR1, BIRC2, ADO, DCLRE1CP1, CEACAM20, SLTM, TASOR2, ARL13B, DTX3L, NEURL3, OAS2, LRRFIP1P1, NOL11, CTRB1, VPS4B, NGRN, WAPL, ZMYND11, MTHFD2, TOGARAM1, EPHA8, CLINT1, SRMS, AJUBA,
LY6G6C, OAS3, RP11-1319K7.1, RP11-195E2.2, ASNSD1, N4BP1, LARP1B, CSRNP1, IFIT2, IFITM1, ZBTB35, U2SURP, NLRP9, COL20A1, LRIF1, DDX50, TTC27, RP11-55J15.2, DASS-161H22.6, ZNF134, HSD3B2, IRF5, SQSTM1, XPOT, ETV7,
NOL10, FOXA3, RNF133, FBXO39, DNAJC2, DDX59, RPF1, GAL3ST1, KATNA1, CHIC2, PLAC8L1, COG2, ZNF222, CWC22, TIPRL, AMMECR1L, BMS1, ZBTB2, SLC3A2, EPC2, ACR, DYNC1LI1, IWS1, NIFK, DPM1,
R3HCC1L, SMIM23, MAJIN, SHLD3, FUT7, SNX4, TRMT5, RNF213, RAB5A, USP36, FAM194C, OAS1, WDR3, AFTPH, CCDC59, ZNF502, LYAR, ATG5, DDX31, TIFA, TOPORS, USP47, ETF1, SLC10A5, SRFBP1,
UBR1, FBXO28, TRPM1, MAPK6, OR52K3P, ZRSR2P1, PARP9, STAG1, TRIM14, SNIP1, PLSCR1, SART3, OR2K2, ATE1OSP, NAA50, DDX20, SCAF8, MYNN, PMAIP1, DUS4L, SLC12A7, PRELID3B, ECPAS, UTP20, MRPL32,
RCL1, KMT5B, ATF3, GJB4, GNL3, VTI1A, NXF5, MATN1, PTPN7, KCNG3, RUFY1, RIMOC1, IARS1, CD274, TXLNG, ASTE1, CHUK, IFT56, OPTN, PRPF18, FAF2, TFB2M, IFNA20P, DHX58, SUPT20H,
GORAB, SLC25A32, KLHL32, HSD17B3, DDX3X, ISG20, SGK1, ZNF140, ZNF597, RP11-1277A3.2, NHLH1, ZDHHC19, RPS20P23, NSMAF, VWA3A, TEX10, TYW1, TDG, NRIP1, KRCC1, CHMP5, LGALS2, CWF19L2, RP11-331F4.4, UTP6
